DYRK2 (dual specificity tyrosine phosphorylation regulated kinase 2)
Homo sapiens, KEA3, HIPPIE library

Content: binding partners from HIPPIE

Interacting proteins (60):
- HSPA8 (heat shock protein family A (Hsp70) member 8)
- APP (amyloid beta precursor protein)
- RPLP0 (ribosomal protein lateral stalk subunit P0)
- RPL7 (ribosomal protein L7)
- NR1I2 (nuclear receptor subfamily 1 group I member 2)
- H2BC21 (H2B clustered histone 21)
- TERT (telomerase reverse transcriptase)
- DDB1 (damage specific DNA binding protein 1)
- CEP78 (centrosomal protein 78)
- RNF8 (ring finger protein 8)
- DYRK4 (dual specificity tyrosine phosphorylation regulated kinase 4)
- XPNPEP3 (X-prolyl aminopeptidase 3)
- DCAF1 (DDB1 and CUL4 associated factor 1)
- HSPA6 (heat shock protein family A (Hsp70) member 6)
- MDM2 (MDM2 proto-oncogene)
- DYRK2 (dual specificity tyrosine phosphorylation regulated kinase 2)
- RTN1 (reticulon 1)
- HSPA5 (heat shock protein family A (Hsp70) member 5)
- ZBTB9 (zinc finger and BTB domain containing 9)
- PCMT1 (protein-L-isoaspartate (D-aspartate) O-methyltransferase)
- UBE2D1 (ubiquitin conjugating enzyme E2 D1)
- HSP90AA1 (heat shock protein 90 alpha family class A member 1)
- DAW1 (dynein assembly factor with WD repeats 1)
- DAP3 (death associated protein 3)
- RB1CC1 (RB1 inducible coiled-coil 1)
- KIF3C (kinesin family member 3C)
- RPL4 (ribosomal protein L4)
- TUBA3C (tubulin alpha 3c)
- TUBA1C (tubulin alpha 1c)
- LRRK2 (leucine rich repeat kinase 2)
- AKAP12 (A-kinase anchoring protein 12)
- IKZF1 (IKAROS family zinc finger 1)
- ATM (ATM serine/threonine kinase)
- KIF3B (kinesin family member 3B)
- WDR62 (WD repeat domain 62)
- TBK1 (TANK binding kinase 1)
- KATNA1 (katanin catalytic subunit A1)
- DCAF5 (DDB1 and CUL4 associated factor 5)
- KXD1 (KxDL motif containing 1)
- RPA1 (replication protein A1)
- DCAF7 (DDB1 and CUL4 associated factor 7)
- SLC25A3 (solute carrier family 25 member 3)
- PDHB (pyruvate dehydrogenase E1 subunit beta)
- NPM1 (nucleophosmin 1)
- MOAP1 (modulator of apoptosis 1)
- TTN (titin)
- DLST (dihydrolipoamide S-succinyltransferase)
- LZTS2 (leucine zipper tumor suppressor 2)
- HSP90AB1 (heat shock protein 90 alpha family class B member 1)
- SIAH2 (siah E3 ubiquitin protein ligase 2)
- STK4 (serine/threonine kinase 4)
- UBR5 (ubiquitin protein ligase E3 component n-recognin 5)
- SAV1 (salvador family WW domain containing protein 1)
- SSBP2 (single stranded DNA binding protein 2)
- RPL18 (ribosomal protein L18)
- RBMXL2 (RBMX like 2)
- SP100 (SP100 nuclear body protein)
- HNRNPU (heterogeneous nuclear ribonucleoprotein U)
- RAD54B (RAD54 homolog B)
- RPS2 (ribosomal protein S2)
